# RUNX2 (RUNX family transcription factor 2)

Organism: Homo sapiens
Source: ChEA3 tissue library, hematopoietic
Content: genes co-expressed with the factor in samples of this tissue

Co-expressed genes (300):
BCO1, RPL36P19, RPS29P24, OSTCP6, HMGB3P9, SLIT1, RP11-341G5.2, UPF3AP3, GLI4, AC004461.4, AC005102.1, SHLD1, F8A1, NFU1P1, HSBP1P1, ASCL2, RP11-274B21.5, HMGN2P39, PPP2CB, DSCC1, VAMP2, ENO4, C1QTNF7, KLHL42, LRRIQ3,
OR51M1, HMGB1P38, DHH, NUP62, AC074367.1, AC069154.4, MTCO1P11, RP11-373E16.1, GCC2, MC1R, RP1-102E24.6, CLTA, AC004159.1, IRF8, RP11-229C3.4, SRGAP2D, RP11-455J15.1, SLC23A3, ANXA2P2, RP3-522D1.2, ROR1, STYXL2, CTD-2528L19.3, FKBP4P6, BZW1P1,
RP11-467I20.5, LRRC9, NDUFB2, CEBPZOS, AC026150.6, RP11-212D19.5, VN1R5, AC013268.4, HP1BP3, AC007064.29, RP11-803A13.1, RP11-673C5.1, NPAP1P7, RP11-1166P10.7, AK6P1, RP4-604A21.1, RP11-561O4.1, HNRNPA1P52, FKBP15, RPS6KA4, SLC25A36P1, PELP1, HNF4GP1, MRE11P1, FERRY3,
RP1-283E3.4, RP1-298M8.1, RP11-203M5.6, RP11-680E19.1, AC009961.5, OR52L2P, TAF1C, RP11-216N21.2, OR5V1, RNF38, SPINK2, NANOS1, TPT1P1, GMEB2, ERCC1, AC006978.6, RNASEH2B, LMO2, RP11-986E7.2, TENM4, HNRNPA1P15, PTTG1, MRGPRX2, ERO1A, ZNF366,
CFAP210, OSBPL8, RRS1, NDUFB5P1, SAMD15, TRGJP2, HNRNPA1P9, KIF18BP1, COXFA4, CTB-79E8.3, FLT3, FBXO43, TTC9, RP11-136I13.1, SCARA5, RP11-40G16.1, RP11-56H16.1, ZNF362, RPS2P28, LIAT1, RAB11FIP1, ZMYM3, RP5-965K10.3, RP1-181J22.1, DOK1,
ZXDC, GJD4, PACSIN1, LYSMD2, TMEM62, BANF1, NCDN, RHOT2, HACL2, MTCO3P39, RDH13, RAD54L, MTCO1P2, CEP295, ANXA2P1, ANP32CP, TMF1, IRF7, EIF2S3B, WIPF1, CBX3P2, OLFML1, FLNB, MPPE1, SUB1P3,
TRGJP1, RP11-383G6.4, PRMT2IP, RP3-407E4.2, MYO5A, CTSO, NAA40, NREP, SAP130, TYSND1, SPAG11B, OTUD4, AP1G2, SLC38A12, RP11-508N12.3, HNRNPA1P51, MROH9, ITM2C, RP11-832N8.1, DUSP10, NAA60, JCHAIN, RBM44, FKTN, MYBL2,
HNRNPA1P55, PSMA1, CCDC88A, AC141586.5, HMGB3P8, CELF6, PRKRIP1, RPL21P4, RP11-345J4.6, FKBP9P1, RPL13AP5, HNRNPA1P60, RP11-558F24.2, GOLGA8J, CTC-425K20.1, CTDSPL2, KDM2A, RP1-152L7.8, PRMT9, CTD-2207L17.1, LIPI, RUNX1, PTGER4, TRBV10-2, RP11-312P21.2,
PLD4, GPR183, PNRC2P1, POLR3F, IRF2BP2, CDC42EP3P1, CYP1B1, PRSS55, NOP58, ZBTB3, AC012501.3, RPSAP2, BNIP3P24, TACC3, NCKAP1L, H3P38, CCDC18, F8A3, KCTD9P1, ARL2BPP4, BNIP3P33, SAMHD1, HMGB1P16, EXOSC2, RP11-211G3.2,
OAZ3, AADACL2, ZNF419, ZNF45, PLAC8, THSD7B, HDAC9, PFKFB2, SEC14L1P1, ADCY3, TRA2B, EMP1, MTCO1P14, UPF3A, HNRNPA1P67, RPRD1A, AC005786.3, TRBV27, SEL1L3, ANP32A, BTF3P7, RP3-522J7.5, RWDD2A, SH3KBP1, RTN3,
LGALS8, VAC14, NIN, KATNBL1P1, IGSF10, HMGB1P37, TRIQK, BNIP3P32, GCC1, BNIP3P15, TCF4, MRGPRX1, ZNF207, ATP13A4, CTD-2339M3.1, DOCK10, ZNF609, MKRN2, CYP2W1, CNN2P4, RPS7P8, PBLD, KRTAP9-6, RP11-405L18.4, BNIP3P19,
MED13L, HMGB1P4, MEF2D, PI4KA, RP5-1163L11.2, UPF3AP2, THEMIS3P, RP11-341N2.5, RP1-15D7.1, NR1I2, RP11-270C12.3, OR7E106P, MSL2, BORCS8-MEF2B, OR52I1, RP11-503N18.5, EEF1A1P34, AC027124.2, MORF4L1P7, LRRFIP1, NUFIP2, SLC2A11, DYNLT3P2, RAB6A, PTBP3
